Murine hepatitis virus strain 2: curated Gene Ontology annotations
Source: UniProt-GOA
Evidence codes: ISS sequence or structural similarity

cysteine-type deubiquitinase activity (molecular function, GO:0004843)
- 1a (Replicase polyprotein 1a): enables, ISS

methyltransferase cap1 activity (molecular function, GO:0004483)
- rep (Replicase polyprotein 1ab): enables, ISS
